# amino acid import

Organism: Candida tropicalis MYA-3404
Source: Gene Ontology annotations
Aspect: biological process
Evidence codes: IEA electronic annotation

The directed movement of amino acids into a cell or organelle.

Genes annotated directly (2):
- CSH3 (Csh3p): acts upstream of or within, IEA
- STP2 (Stp2p): acts upstream of or within, IEA

Identifier: GO:0043090
Synonyms: amino acid uptake
Parent terms: is a amino acid transport
